ZNF658 (zinc finger protein 658)
Homo sapiens, ChEA3 tissue library, circulatory

Content: genes co-expressed with the factor in samples of this tissue

Co-expressed genes (300):
ZSCAN12, CCDC191, RP11-108K3.5, HELQ, ZNF17, AC107982.4, CTD-3092A11.1, ZNF230, SDAD1P1, ZNF354C, FAM133CP, CP, ZNF41, OR2T11, C1GALT1P1, ZNF699, AGGF1, ZNF735, KAT14, AC004920.2, FCF1P7, NDUFB9P1, CTD-2509G16.1, SSX5, RP11-420K14.1,
PCDHB10, EIF4E2P2, TMSB10P1, CLPS, NDUFS5P3, GPATCH2, AC074338.4, RP11-973N13.5, GPR19, TMPRSS11A, RPL13AP, ZNF649, RP11-68I18.2, KLF3P1, SULT6B1, RP6-22P16.1, RPL39P28, RPL37P10, EMX1, TMPRSS11CP, SMIM11P1, RP11-63A23.2, H2BC2P, RP11-164O23.5, PTP4A1P5,
RP11-618I10.3, RP11-622A1.1, RP11-790I12.6, MTCO2P33, RP11-589N15.1, LAIR2, RP11-102M11.1, TRAV5, GARIN4, AC108059.2, EFCAB14P1, RP11-704M14.2, RP11-158I9.1, TRAJ4, SUGT1P2, AGGF1P6, SNRPEP5, TMPOP1, CTD-2200P10.3, RP11-331H13.1, ARMCX5, RPL31P9, TRBJ2-1, GOLGA8F, MRPL40P1,
KRABD5P1, RP11-791G16.5, SETP7, RP3-477M7.5, CYCSP1, GS1-115M3.4, CTD-2353N24.1, CTD-2057J6.2, FCGR1CP, RP11-834C11.12, CYCSP28, FADS2B, KLF2P1, CTD-2647E9.1, RPS29P12, DPPA5P1, CYCSP44, OR10AA1P, ZAR1L, CCL8, RP11-561N12.2, ZNF569, HIGD1AP14, GPATCH11P1, RPSAP73,
TPSD1, CTC-470C15.1, GPR55, RP11-14K2.1, HMGB3P18, CPA3, ARV1, AC007679.4, RP11-640N20.9, RPL17P11, RPS26P43, RP11-178C3.1, RP11-141C7.5, MYBPC2, RP11-214O14.1, RP11-190C22.1, C1DP4, XTBD1P2, BAAT, BNIP3P1, UBE2V1P3, MRPS18CP4, RP11-366M4.17, FRMD8P1, RP11-829H16.1,
CYCSP43, RP13-444K19.1, CTD-2309H9.4, AGGF1P9, ILDR1, HIGD1AP3, RPL37P2, OR4F13P, HMGN2P9, CTD-2006C1.13, TMEM232, RP11-449H3.3, H3P36, NEURL1, RPS19P1, FOXE1, RP5-1118D24.2, CTD-2299I21.1, RP11-402P6.6, SDR42E2, RP11-480N24.4, HMGB1P19, RPS15AP1, SH3GL3, HCG4P11,
RPL39P33, NDUFB4P12, MTCO3P8, NRN1L, ZNF582, CYCSP30, C19orf38, RP11-819M15.2, PCDHB15, TMEM114, ITIH4, BARX1, DIRC3, ZUP1, HIGD1AP12, RP11-240E2.2, GOLGA8G, RP11-268I9.4, FAM238A, RPL31P12, RPL35P6, CRLF2, RP11-446P9.1, HMGN2P34, RPL21P24,
ZNF836, RPL37P1, FTH1P22, ZNF92, TRAJ32, RP11-1217F2.1, LAMTOR3P2, NKAPD1, SKAP1, EIF3KP3, RPS19P3, METTL14, AC009362.2, AC025750.5, RP11-156G14.6, AURKAP1, RPS15AP18, RP11-402J6.3, RP4-814D15.2, CTC-398G3.1, CST5, AOC1, SMIM35, AF241726.2, GFI1,
ZNF350, AC092651.1, CFHR4, CEACAM4, RP4-799P18.5, CICP12, ZNF10, ATG14, CYB5AP4, RPL21P122, RPL31P7, ZDHHC11B, C1DP2, RNF43, CLNK, TRAJ50, TNIP3, CNBD2, RP11-699A7.1, STK32A, LGALS7B, RP11-1094M14.7, AC007389.2, DRAM2, RP13-198D9.4,
CIRSR, AC007325.1, ODR4, RP11-78H18.2, AL132640.1, RP11-820K3.3, FOXH1, KCNA1, MED28P4, RP11-410C4.1, HMGN2P24, RP11-366M4.15, CDKL3, IL17RB, RP5-1174J21.1, EIF1P1, FFAR1, RNF139, RPL23AP16, PHOSPHO2, NCF1B, RP11-3K24.2, MARK2P4, TCHH, ZNF624,
FABP2, MS4A2, RP5-828K20.1, RP11-15P13.1, ASGR2, RPS17P14, CTD-2515C13.1, EIF1P6, HMGN2P30, ZNF679, KRT8P32, POLR3GP1, RPL31P28, RPL30P11, RP1-281H8.3, RPL18AP15, IL2, C1DP3, RPS27P20, TRGV4, WNT10B, AC006042.8, CHMP4BP1, TERB1, GZMA,
AC007906.1, SLC18A2, KLHL11, EIF4A1P12, RPL23AP32, RP1-273G13.2, CYP21A2, RP11-174N3.4, RPL7P9, SLC39A5, CMTR2, IFITM8P, VSNL1, CYCSP20, PPIAL4F, ATP5PDP2, TRAV9-2, RPL7P2, SRRM1P3, ARL6IP1P2, CTD-3066C23.1, RP5-875O13.6, NPIPP1, RP5-882O7.1, TTLL10
